Organism: Homo sapiens
Source: ChEA3 tissue library, upper GI
Content: genes co-expressed with the factor in samples of this tissue

Co-expressed genes (300):
RP11-403N16.5, EIF4A2P3, GNAQP1, AC011742.3, SNRPGP14, AC000374.1, RP13-685P2.7, RPL17P20, CT45A5, CT45A10, MTND4P32, RP11-369K16.1, FAM76A, EFCAB13, NXF2, FAM131B, RAP1GDS1, C9orf43, STXBP5L, OOEP, F7, RP11-40B20.1, CDK15, AC009133.22, RP11-255B23.1,
CHN1, RPL31P49, NOX3, NPM1P43, ECEL1P1, MAPK12, ADGRG7, MT3, CAMK2G, RP11-15E18.5, FHOD1, CH17-13I23.1, CTD-2061E19.1, BEND5, AC140076.1, EEF1GP2, DCAF5, RP11-318A15.7, RP3-403A15.5, AC019097.7, RP11-468N14.11, NXF2B, SUPT7L, RNGTT, SPMIP8,
LEAP2, RPS15AP10, RP11-314A20.1, CTD-2312P21.1, CYP2R1, PCDHB19P, SETP12, COMTD1, CCDC43, DERL3, H3P36, C5orf22, RP11-611L7.2, NSG2, DDO, KCNN1, DUSP8P5, SIAH3, LRRC38, CD40, CCDC38, LURAP1, ANTKMT, RP11-77K12.7, DLX5,
B3GLCT, ASPDH, TMEM102, LATS1, KIAA0930, COL11A1, WDR88, AC138517.4, ZNF484, LXN, PRORP, PCK1, PTGER2, TLE6, RP11-148O7.2, RP11-328P23.3, AGGF1P6, DISP2, RP5-998G20.1, CHCHD4P4, SLC32A1, RP11-241M13.2, CTB-25J19.1, WNK2, AC096649.1,
AC092384.1, BCRP8, RP11-7G12.2, RP11-62C3.10, RPA4, KIR3DS1, REPS2, CD70, AC104073.1, MYL12BP2, NXT1P1, SRD5A3P1, RPL9P31, RBMXL3, NDUFB4P1, SDHDP2, RP5-828K20.1, CTD-3066C23.1, RP11-697N18.2, ZNF965P, FOXE3, GSG1L, RP11-172C16.5, AC024060.1, RP11-382N13.3,
RP11-440E5.1, RP11-434H6.2, RP11-47A17.2, RP11-578F21.6, SLC6A7, GAL3ST2, URAD, SPMAP2L, HIRAP1, ALG1L8P, RP11-12A20.6, DUSP8P2, NXPE1, TMEM72, RP4-659I19.1, MUC2, FAM47A, RP11-383G10.3, CTC-344H19.6, RXFP4, ELOA2, NXPE4, UGT1A13P, EEF1A1P36, PRB1,
GCM2, MANF, CHAT, YWHAZP6, AC017028.1, ARHGEF10L, CCDC92B, H3-4, KB-1247B1.1, RP11-407N17.2, PORCN, FKBP1AP2, KLK15, SPDYE9, YTHDF1P1, RPS3P2, PVRIG2P, SPDYE11, KCNA6, PCDH8P1, PRPSAP1, TRBV29OR9-2, WDR13, RP11-77K12.1, RP11-417L14.1,
RP11-15J10.9, PPP2R2DP1, MYL6BP1, PPM1J, RP11-613E4.4, C14orf93, GPT, KRTAP5-4, RP11-560G2.2, H3C13, RP11-1042B17.2, SLC25A39P1, AC018867.1, ZNF174, AC129492.1, BCL7A, RP11-212F11.1, NEU4, CDC42EP3P1, YR211F11.2, WFDC6, GP9, RP11-343B22.2, CEACAM16, LA16C-360H6.2,
NISCH, RP11-95J11.1, ATOH1, FRAT2, RP5-1061H20.3, GRIN1, EXOC3L4, AC005838.2, H2AZP6, PDCD11, MTCO3P9, CTD-3222D19.2, TCP1, RP11-43P8.2, DNM1L, RP11-451H23.1, ITIH3, VWA2, DDI1, RP11-379I19.2, LRRC26, ENPP3, PTCD2, TAF4B, RP11-678G14.5,
BRMS1, RP11-349G13.3, VWDE, SOWAHA, ATP6V0D1, CDX2, DADB-127H9.10, L3MBTL3, NRSN1, CDX1, CTD-3145H4.1, SP8, ZNF511-PRAP1, RP11-366M4.2, GPS2P2, STUM, BUB1P1, TMEM238, KIF2A, DGKZP1, RP11-169D4.4, RETNLB, ANKRD39, ARFGAP2, C1GALT1P1,
HTATSF1P2, ABCC4, ZNF790, RP11-58K22.2, DUS1L, RP11-6L6.2, KLF12, ADAMTS7P4, OMP, FCGBP, TSR3, CDHR1, GAPDHP66, DGKQ, ANGPTL8, TRAJ33, GNB1L, HAND1, SLC34A3, LTO1P1, AIFM3, GDAP1L1, RP11-172C16.4, MAP10, RP11-255H23.5,
CNTN6, CHKB-CPT1B, TAF1L, AC007906.1, CTAGE14P, HOXA11, MAGEB16, RP11-641C17.1, SLC22A11, ARL2BPP7, WDR62, CASKIN2, CCR10, RP11-795J1.2, RP4-775C13.2, SPACA4, RP11-374M1.10, CA7, LRRC40, PROB1, TSHB, RP11-264F23.1, TYRO3P, RPP25L, MYO7B

Transcription factor: TBPL2 (TATA-box binding protein like 2)
